Transcription factor: ZSCAN20 (zinc finger and SCAN domain containing 20)
Species: Homo sapiens
Database: ChEA3 tissue library, adipose
Content: genes co-expressed with the factor in samples of this tissue

Co-expressed genes (300):
ZNF221, EVC2, MTCL3, GNL3L, CFAP20DC, FIP1L1, CTD-2583A14.10, PRPF4, TTLL11, B3GALNT2, AP3B1, DRP2, OIP5, MAP4K4, FRRS1, CABYR, UTP25, HAGHL, MSANTD3-TMEFF1, ZNF852, LARS1, PDCD11, SLC25A32, ZNF74, EMC1,
HSF2BP, ZNF346, TG, CHD4, PES1, KDM1B, SRPK1, PPIB, ZFP37, TRIM32, SEC23A, POLR1B, POLR3D, AP4E1, SUGCT, ZNF45, ZNF222, KDM1A, ZFP82, UBE3C, PHTF1, BAG2, AC068533.7, YEATS2, CCDC62,
ZNF622, HYLS1, CCDC136, ZNF286A, ZNF573, VEPH1, CANX, POP1, EXT2, JAM3, ARHGEF19, ENOX1, ZSCAN23, RAB23, CDKN3, ASCC3, KRABD1, KDM5B, METAP1, CHURC1-FNTB, DPY19L1, ADM, ATP8B2, C5orf34, TMTC3,
MORN1, RCC1, DHX40P1, ZRANB3, GALK2, NSF, BIVM-ERCC5, LY75-CD302, MAK16, ZNF670, OGFOD1, KIF3C, IARS1, GEMIN5, TGS1, TRAF3IP2, WIPI1, AXL, VRK1, GPR161, SEC31A, BCAT1, GTF3C1, INTS8, HEATR1,
KATNIP, MPP4, TAF2, SMARCA4, PFKM, SCFD2, INMT-MINDY4, ZNF283, RP11-598P20.3, TWSG1, UTP20, CDC7, YWHABP2, ZNF569, YARS1, ZBTB49, VCP, KRABD3, ZNF282, SPAG4, MTHFD1L, ZNF530, DNAJC16, CAMK2D, FKTN,
ZNF846, SLC16A4, FANCB, CENPBD2P, IPPK, AEN, BEND6, PMF1-BGLAP, TDP1, DNAJC6, RBAK-RBAKDN, NHEJ1, AC002310.11, DZIP1, SPRING1, FAS, GART, PPAT, PUM3, HDLBP, UGGT1, POLR3A, SMIM5, PIWIL4, EXO1,
PRMT1, CDCA7L, MYOF, SSX2IP, FAM216A, LIPT2, CSNK1G3, MEIS3, C16orf95, PANX1, EVC, ARPC4-TTLL3, ATRIP, INCENP, MINAR1, PKNOX1, STX1A, APC2, MAP1A, RASAL1, GCN1, GTF3C4, METTL15, LRIF1, ANKRD13A,
NT5C3AP1, RIMS1, PCDHGA11, TCFL5, YRDC, POLH, CIP2A, SLC12A2, DHX37, ULBP3, URB1, HIF1A, CAPRIN1, AP1S1, AC002985.3, LRRC56, RP11-244H3.4, LIN9, GS1-124K5.2, SLC2A13, GPSM1, RBM19, PCDHGB4, NUDT11, DDX54,
SMARCA5, SLC7A11, ZNF143, TASOR2, TRAIP, LPAR1, VASP, ELOVL4, SAAL1, IGF2BP2, RP5-874C20.8, SMARCC1, SLC35F5, MED17, ANKRD27, EIF4G1, LEMD3, SLC22A4, DNAJC13, KLHL11, RRP36, CDK20, PDE7B, WASF1, P4HA1,
TENT5A, PSD3, KRT17P5, SCN8A, RRBP1, ZNF227, CEACAM5, MRPL17, DCPS, PPP1R3F, RP11-169K16.8, CTD-2026G22.1, ALDH18A1, EDEM3, SLC9A7, THOC5, WWTR1, SNX18, ZNF764, PYDC1, C6orf118, TP53BP1, MAEL, SPEM1, WFDC9,
RP3-369A17.6, KIF5A, ABCE1, TANGO6, PRRG2, TRAM2, PSRC1, ARSJ, CLIP2, NAE1, UTP15, RPL28, MPO, RFT1, MROH2B, NEK10, TDRD1, ZNF250, SLC44A1, TMEM263, ZFP69, ABCF2, TTC5, ZNF8-ERVK3-1, NCS1,
MAN2A1, ADAMTS6, SLF1, SGMS2, CCDC15, ARMC9, ABL1, IL1RAP, KIF7, PRKCA, FKBP7, EIF2AK4, ZNF225, EPRS1, DHRS13, ABRAXAS1, RNF183, APOBEC3H, HYCC1, PRDM8, ZNF229, TBC1D19, CD177, COPB1, CHM
